GO term: noradrenergic neuron fate commitment
Species: Homo sapiens
Database: Gene Ontology annotations
Description: The process in which the developmental fate of a cell becomes restricted such that it will develop into a noradrenergic neuron.
Identifier: GO:0003359
Synonyms: norepinephrine secreting neuron fate commitment
Parent terms: is a neuron fate commitment; part of noradrenergic neuron differentiation
Aspect: biological process
Evidence codes: IMP mutant phenotype

Genes annotated directly (1):
- ASCL1 (achaete-scute family bHLH transcription factor 1): involved in, IMP PMID:14532329
